Organism: Homo sapiens
Source: Enrichr library Virus-Host PPI P-HIPSTer 2020
Set type: human proteins that interact, or are predicted to interact, with a virus or viral protein
Resource: http://phipster.org/

Genes (14):
- APP (amyloid beta precursor protein)
- CUL3 (cullin 3)
- DNMBP (dynamin binding protein)
- EP300 (EP300 lysine acetyltransferase)
- GRB2 (growth factor receptor bound protein 2)
- ITGA4 (integrin subunit alpha 4)
- MSN (moesin)
- SRC (SRC proto-oncogene, non-receptor tyrosine kinase)
- STAT1 (signal transducer and activator of transcription 1)
- UBC (ubiquitin C)
- YWHAB (tyrosine 3-monooxygenase/tryptophan 5-monooxygenase activation protein beta)
- YWHAE (tyrosine 3-monooxygenase/tryptophan 5-monooxygenase activation protein epsilon)
- YWHAQ (tyrosine 3-monooxygenase/tryptophan 5-monooxygenase activation protein theta)
- YWHAZ (tyrosine 3-monooxygenase/tryptophan 5-monooxygenase activation protein zeta)

Set: Human Respiratory syncytial virus 9320 M2-1
